# glutathione synthetase deficiency

Organism: Danio rerio
Source: Alliance of Genome Resources disease annotations
Evidence codes: IEA electronic annotation

An amino acid metabolic disorder characterized by the lack of glutathione production.

Associated genes (1):
- gss (glutathione synthetase): implicated via orthology, IEA based on GSS (Hsa)

Identifier: DOID:0080699
Synonyms: deficiency of glutathione synthase; deficiency of glutathione synthetase; GSSD; INHERITED GLUTATHIONE SYNTHETASE DEFICIENCY; pyroglutamic acidemia; pyroglutamic aciduria
Parent terms: is a amino acid metabolic disorder
Child terms with annotated genes: glutathione synthetase deficiency with 5-oxoprolinuria (1); congenital nonspherocytic hemolytic anemia 6 (1)
